Organism: Homo sapiens
Source: ChEA3 tissue library, pancreas
Content: genes co-expressed with the factor in samples of this tissue

Co-expressed genes (300):
GVINP1, CD2, ARHGAP25, IKZF1, IL16, DOCK8, GZMH, CYTIP, DOCK2, GIMAP2, SLA, APBB1IP, TBX21, GIMAP7, SASH3, FCRL6, STK17B, CD52, TRAC, SNX20, LCP2, THEMIS, TRAF3IP3, PIK3CG, TRAT1,
GIMAP4, SKAP1, GNLY, CD48, SLAMF6, SP140, UBASH3A, TAGAP, GIMAP5, STK10, MYO1G, JAML, GPR174, NCKAP1L, RCSD1, HCLS1, AKNA, NKG7, PYHIN1, PRF1, CX3CR1, CD3E, AC009950.1, FAM78A, FYB1,
LSP1, SH2D1A, TIPE2, PTPN22, CD247, FGR, AL078584.1, PTPRCAP, C1orf115, GIMAP6, EVI2B, GZMA, WAS, IL2RB, LCP1, RIPOR2, PIK3R5, GZMB, TMEM71, IRF4, CST7, IRF8, ABI3, KLRB1, TASL,
GAPT, MOB3A, FLI1, PLEK, C19orf38, IKZF3, PSTPIP1, ERG, LY86, TRGC2, GIMAP1, AC013264.1, PTPRC, LILRA4, ZNF831, GPR65, FLACC1, RASSF2, AIF1, FGFBP2, ARHGAP15, ARHGAP9, PTPN6, TNFSF8, GPSM3,
CTB-133G6.1, ZEB2, CCL14, ARHGEF6, GIMAP8, FCGR3A, TRAK2, NCF1B, BCL2, MYO1F, DTHD1, MNDA, CD53, CEACAM21, IPCEF1, IRAG2, TRBC1, ARHGDIB, STAP1, MATK, PRKCB, ICAM3, MEOX2, DOK2, CLEC10A,
CD244, STK4, TYROBP, RP11-686D22.10, SLAMF1, C11orf21, MEF2C, CALHM6, H4C13, GNGT2, FASLG, SIGLEC9, KLRC4-KLRK1, TFEC, NFATC3, BIN2, CASP1, NHSL2, BTLA, PRKCQ, GMFG, PPP1R16B, FAM107A, GYPB, ARL11,
C1orf162, BTK, NCF4, NCF1, TXK, WIPF1, EVI2A, LCK, GAB3, GYPA, PIP4K2A, SH2D3C, ANO2, MEFV, KLF2, SIGLEC17P, NIN, WDFY4, PHOSPHO1, NFATC2, H2AC8, SCLT1, RASSF3, GYPC, EPB41,
SYK, FABP4, ZNF366, HCK, RASGRP4, P2RY10, APOL3, CD28, INPP5D, FNBP1, AC005086.3, CEACAM3, RP11-1094M14.8, MBNL3, NCF2, DNASE1L3, BANK1, ARHGAP30, SAMSN1, HBA2, CYRIA, PREX2, MORC3, LRRK2, SPTA1,
CD37, CCR5, TRGV7, IFIT1B, FGD3, H1-3, CARD8, TAOK3, MSX2P1, TNMD, SYTL3, SH2D2A, NLRC3, TBC1D31, LYL1, RAC2, RP11-206L10.8, FPR1, PRKCH, H3C11, NCR1, P2RY13, ARAP2, LST1, CYBB,
ZNF75A, SEPTIN6, TRGV4, LYN, HBA1, ZEB1, P2RY8, SPI1, CELF2, STX11, S100A9, H2AC16, BCL2L2-PABPN1, MPEG1, TNF, HLA-DPB1, S100A8, CCL4, CXCR2, CD300A, KLF1, TCL1A, CD3D, TIFAB, FCN1,
XXBAC-BCX360G3.2, XXBAC-BPG554J19.2, LILRA1, H2BC14, H4C6, GBP5, L3MBTL3, RAB8A, CA1, CD160, IL18RAP, CD5L, IRF2, BCL6B, GIT2, CXCR1, NME8, NCR3, S100A12, ZCCHC7, ADGRE1, FCGR3B, BCL2A1, BCL11A, CCDC69,
ABCD2, DISC1, H2AC14, AC079325.6, CD46P1, VAV1, CYTH4, CORO1A, FTH1P22, IRAK3, NFE2, LAIR2, AQP9, DEF6, MYL4, TRIM58, CFP, NHERF2, TRGC1, RP11-632K20.7, ANP32B, FAM30C, HVCN1, TPO, RP11-849F2.7

Transcription factor: BCL11B (BCL11 transcription factor B)
